# PMC9153011-advancesADV2021005360-suppl1.xlsx-SNGL-FDR 0 05 DOWN N 101

Organism: Homo sapiens
Source: Enrichr library Rummagene signatures
Set type: gene sets mined from supplementary tables of open-access papers
Resource: https://rummagene.com/

Labelled down (84):
FRY, HLA-DQA2, PDPK1, SMCR8, PHF3, NOTCH2, SCRN1, IQCE, KMT2D, CD300E, HIVEP1, CX3CR1, HLA-DQA1, LRRK1, JUP, BICRAL, CIITA, FYCO1, SCARF1, MTMR4, SPEN, ADARB2, RAP1GAP2, DOCK8, TAGAP,
KDM6A, BAZ2A, SMC1A, HEATR5B, EIF2AK2, CLEC4F, CBL, HIVEP2, ZMIZ1, IQGAP1, PLAGL2, BCL2L11, SUSD6, PRR14L, KDM2A, MED13L, SRCAP, VDR, GPR107, NCOA6, GCC1, ZZEF1, THBD, ADGRE5, PALM2AKAP2,
FCHSD2, ADGRG1, MAML1, EP300, PDPK2P, PIK3CG, KANSL1, FOXK1, RNF213, FAM168A, REL, AVIL, DNAJC13, MIDEAS, PIK3AP1, TRANK1, BACH1, CEMIP2, ARID1A, ALOX15, ADGRG5, KDM5C, PLEKHA2, KAT6A, CDKN1C,
ADGRE2, RBM43, CSF2RB, SETX, IRF2BPL, PARP14, PRF1, HERC3, C3AR1

Study: PMC9153011
